GO term: spermidine transmembrane transporter activity
Species: Bos taurus
Database: Gene Ontology annotations
Description: Enables the transfer of spermidine, N-(3-aminopropyl)-1,4-diaminobutane, from one side of a membrane to the other.
Identifier: GO:0015606
Parent terms: is a polyamine transmembrane transporter activity
Aspect: molecular function
Evidence codes: IEA electronic annotation; ISS sequence or structural similarity

Genes annotated directly (2):
- SLC22A1 (solute carrier family 22 member 1): enables, ISS; IEA
- SLC22A16 (solute carrier family 22 member 16): enables, ISS; IEA
